fluoxymesterone
Homo sapiens, DSigDB

Evidence: PubChem bioassay activity

Targets (4):
- AR (androgen receptor): Potency 0.0335 uM; Potency 0.0355 uM; Potency 0.0391 uM; Ratio Potency (uM) 0.0843204 uM
- ESR1 (estrogen receptor 1): Potency 14.9601 uM; Potency 38.8062 uM
- KCNK3 (potassium two pore domain channel subfamily K member 3)
- NR3C1 (nuclear receptor subfamily 3 group C member 1): Potency 0.6203 uM; Potency 1.5089 uM; Potency 10.0 uM
